# regulation of protein kinase activity

Organism: Homo sapiens
Source: Harmonizome dataset GO Biological Process Annotations 2023
Set type: biological process
Association: gene-biological process associations from curated gene annotations
Measurement: association by literature curation

Any process that modulates the frequency, rate or extent of protein kinase activity. (Gene Ontology, GO_0045859)

Genes (120):
- ADCYAP1 (adenylate cyclase activating polypeptide 1)
- AGAP2 (ArfGAP with GTPase domain, ankyrin repeat and PH domain 2)
- AKT1 (AKT serine/threonine kinase 1)
- AKT1S1 (AKT1 substrate 1)
- ALS2 (alsin Rho guanine nucleotide exchange factor ALS2)
- ANKRD54 (ankyrin repeat domain 54)
- AXIN1 (axin 1)
- AXIN2 (axin 2)
- AZU1 (azurocidin 1)
- C5AR1 (complement C5a receptor 1)
- CACUL1 (CDK2 associated cullin domain 1)
- CAMK2N1 (calcium/calmodulin dependent protein kinase II inhibitor 1)
- CAMK2N2 (calcium/calmodulin dependent protein kinase II inhibitor 2)
- CAMKK1 (calcium/calmodulin dependent protein kinase kinase 1)
- CAMKK2 (calcium/calmodulin dependent protein kinase kinase 2)
- CARTPT (CART prepropeptide)
- CAV3 (caveolin 3)
- CCL19 (C-C motif chemokine ligand 19)
- CCL21 (C-C motif chemokine ligand 21)
- CCNA2 (cyclin A2)
- CCNY (cyclin Y)
- CCNYL1 (cyclin Y like 1)
- CCNYL2 (cyclin Y like 2 (pseudogene))
- CCR7 (C-C motif chemokine receptor 7)
- CD4 (CD4 molecule)
- CDKN1A (cyclin dependent kinase inhibitor 1A)
- CEACAM1 (CEA cell adhesion molecule 1)
- CENPE (centromere protein E)
- CEP43 (centrosomal protein 43)
- CEP85 (centrosomal protein 85)
- CHP1 (calcineurin like EF-hand protein 1)
- CSF1 (colony stimulating factor 1)
- DAXX (death domain associated protein)
- DBNDD1 (dysbindin domain containing 1)
- DBNDD2 (dysbindin domain containing 2)
- DDR2 (discoidin domain receptor tyrosine kinase 2)
- DEPTOR (DEP domain containing MTOR interacting protein)
- DTNBP1 (dystrobrevin binding protein 1)
- DUSP19 (dual specificity phosphatase 19)
- DVL1 (dishevelled segment polarity protein 1)
- ECT2 (epithelial cell transforming 2)
- EPHA1 (EPH receptor A1)
- EPHB2 (EPH receptor B2)
- EREG (epiregulin)
- FGR (FGR proto-oncogene, Src family tyrosine kinase)
- FIRRM (FIGNL1 interacting regulator of recombination and mitosis)
- GAS6 (growth arrest specific 6)
- GNAQ (G protein subunit alpha q)
- GSKIP (GSK3B interacting protein)
- GSTP1 (glutathione S-transferase pi 1)
- HSPB1 (heat shock protein family B (small) member 1)
- INPP5K (inositol polyphosphate-5-phosphatase K)
- IQGAP1 (IQ motif containing GTPase activating protein 1)
- ITGB1BP1 (integrin subunit beta 1 binding protein 1)
- JTB (jumping translocation breakpoint)
- LCP2 (lymphocyte cytosolic protein 2)
- LOC102724928
- LRP6 (LDL receptor related protein 6)
- LRRK2 (leucine rich repeat kinase 2)
- MAP2K3 (mitogen-activated protein kinase kinase 3)
- MAP3K12 (mitogen-activated protein kinase kinase kinase 12)
- MAP3K5 (mitogen-activated protein kinase kinase kinase 5)
- MAPRE3 (microtubule associated protein RP/EB family member 3)
- MMD (monocyte to macrophage differentiation associated)
- MMD2 (monocyte to macrophage differentiation associated 2)
- MRNIP (MRN complex interacting protein)
- NF1 (neurofibromin 1)
- NHERF1 (NHERF family PDZ scaffold protein 1)
- ORC3 (origin recognition complex subunit 3)
- PAK2 (p21 (RAC1) activated kinase 2)
- PARK7 (Parkinsonism associated deglycase)
- PDPK1 (3-phosphoinositide dependent protein kinase 1)
- PLCE1 (phospholipase C epsilon 1)
- PPIA (peptidylprolyl isomerase A)
- PPM1E (protein phosphatase, Mg2+/Mn2+ dependent 1E)
- PPM1F (protein phosphatase, Mg2+/Mn2+ dependent 1F)
- PRKAG1 (protein kinase AMP-activated non-catalytic subunit gamma 1)
- PRKAG2 (protein kinase AMP-activated non-catalytic subunit gamma 2)
- PRKRIP1 (PRKR interacting protein 1)
- PTK2 (protein tyrosine kinase 2)
- PTK2B (protein tyrosine kinase 2 beta)
- PTPRC (protein tyrosine phosphatase receptor type C)
- PYDC1 (pyrin domain containing 1)
- QARS1 (glutaminyl-tRNA synthetase 1)
- RAP1A (RAP1A, member of RAS oncogene family)
- RAP2B (RAP2B, member of RAS oncogene family)
- RAP2C (RAP2C, member of RAS oncogene family)
- RAPGEF2 (Rap guanine nucleotide exchange factor 2)
- RASSF2 (Ras association domain family member 2)
- RB1 (RB transcriptional corepressor 1)
- RELN (reelin)
- RTRAF (RNA transcription, translation and transport factor)
- SFN (stratifin)
- SIRT1 (sirtuin 1)
- SMCR8 (SMCR8-C9orf72 complex subunit)
- SMG8 (SMG8 nonsense mediated mRNA decay factor)
- SNCA (synuclein alpha)
- SNX9 (sorting nexin 9)
- SOD1 (superoxide dismutase 1)
- SPDYA (speedy/RINGO cell cycle regulator family member A)
- SPRED1 (sprouty related EVH1 domain containing 1)
- TAB2 (TGF-beta activated kinase 1 (MAP3K7) binding protein 2)
- TAF7 (TATA-box binding protein associated factor 7)
- TARBP2 (TARBP2 subunit of RISC loading complex)
- THY1 (Thy-1 cell surface antigen)
- TRAF4 (TNF receptor associated factor 4)
- TRIB1 (tribbles pseudokinase 1)
- TRIB2 (tribbles pseudokinase 2)
- TRIB3 (tribbles pseudokinase 3)
- TRIM27 (tripartite motif containing 27)
- TSC2 (TSC complex subunit 2)
- TSPYL2 (TSPY like 2)
- TTN (titin)
- UBASH3B (ubiquitin associated and SH3 domain containing B)
- UVRAG (UV radiation resistance associated)
- WARS1 (tryptophanyl-tRNA synthetase 1)
- WWTR1 (WW domain containing transcription regulator 1)
- XRCC5 (X-ray repair cross complementing 5)
- XRCC6 (X-ray repair cross complementing 6)
- YWHAG (tyrosine 3-monooxygenase/tryptophan 5-monooxygenase activation protein gamma)

Link: http://amigo.geneontology.org/amigo/term/GO_0045859
